Cell type: Monocyte, Bone marrow, Hepatocellular Carcinoma
Species: Homo sapiens
Database: CellMarker 2.0
Cell Ontology: CL:0000576
Papers: Myeloid signature reveals immune contexture and predicts the prognosis of hepatocellular carcinoma. The Journal of clinical investigation 2020 (PMID 32497024)
Tissue: Bone marrow
Condition: Hepatocellular Carcinoma

Marker genes (5):
- CD163 (CD163 molecule): experiment (PMID 32497024)
- CD68 (CD68 molecule): experiment (PMID 32497024)
- MRC1 (mannose receptor C-type 1): reported as CD206; experiment (PMID 32497024)
- MSR1 (macrophage scavenger receptor 1): reported as CD204; experiment (PMID 32497024)
- SIGLEC1 (sialic acid binding Ig like lectin 1): reported as CD169; experiment (PMID 32497024)
